# ribosomal subunit

Organism: Saccharomyces cerevisiae S288C
Source: Gene Ontology annotations
Aspect: cellular component
Evidence codes: IEA electronic annotation

Either of the two subunits of a ribosome: the ribosomal large subunit or the ribosomal small subunit.

Genes annotated directly: part of, IEA (9):
RPL43B, RPL37B, RPL43A, RPS31, RPS27B, MRPL39, MRPL32, RPS27A, RPL37A

Further genes annotated to more specific terms (232):
RPL35A RPS17B RDN58-2 MRPS8 RPL15B MRPL27 RPS9A SIS1 RPS15 RPL4A RPL14A RPL11B RPS12 RPL33A RPS19A MRPS12 RPL36B RDN5-5 RPS11B RPL26A RPL21B RPL41A MRP21 MRPL38 IMG2
RPL33B RPL1B RDN5-1 RPL11A RPL16B RPL40B MRPL24 RPL29 RPL32 LSG1 RSM18 RPS0A PAT1 RPL9A RPS21A RPL7A RPL34A RPS13 RPS26B MRPS18 MRPL36 RPL9B RPL34B RPS6B MRPL6
YML6 MRPL16 RPS16A RPL25 RDN18-2 RPL12B RDN5-3 RPL22B RPL42A RPS2 RDN25-2 RDN5-4 RDN5-2 MRP35 RPL21A SWS2 RPL10 RPL1A MRP13 RDN18-1 MRPL33 MRP49 RPS17A RPL22A RPS1B
MRPL15 RPS25A RPL3 RPL17A PET123 MRP2 MRPL1 MRPS17 PUF6 RPS20 RPL12A RPS30A MRPL22 MRPL20 RPS26A RPL16A MRPL28 MRPL8 FYV4 RPL31B MRP10 RPL17B ASC1 PPE1 RPL2A
MRP20 RPS14B RPL24A RPL4B MRPS16 RPL15A RPP2A RPL5 MRPL7 15S_RRNA MRPS35 MRPL40 RPL13A RPS21B RPL8B MRP1 RPS29A RDN58-1 RPS25B RPS24A RPL18B MRPS5 RPS18A RPS10B RPL19B
RPS7A RPL23A RPP0 RSM25 MNP1 MRPL31 MRP51 RPS14A RPS28A RPS18B RPL35B MRPL10 MRPL4 MRPL13 MRPL11 MRPS28 RPL2B RPS23B RPS3 MRPL3 MRPL49 GCN2 MRPL25 RPL24B PTH4
RPL38 RPL23B RPL39 RPL6B RSM7 RSM24 MHR1 MRPS9 RPS6A RPS8B RPL40A MRPL19 RSM22 RPP1B RPL14B MRP17 RPL27B MRPL17 RPS0B RSM23 RPL13B RPL31A RSM10 IMG1 RPL30
RPS5 RPS7B RPL20A MRPL23 RPS10A NAM9 RPL26B MRPL37 RSM26 QRI5 MTQ2 RPS11A RPL20B RPL42B RPS22A MRP4 RPS9B RPS8A MRPL50 RPL19A RPS24B RPS29B FUN12 MRPL35 VAR1
RPS4A RDN5-6 RSM19 EHD3 RPL41B MRPL44 RML2 RPL7B RPL18A RPL27A RPS23A RPS22B MRP7 RPS30B RPS19B RDN25-1 RPL36A RPS16B RPL6A RPP2B RPP1A RTC6 RSM27 MRPL51 RSM28
RPL8A RPS4B RPL28 RPS1A MRPL9 RPS28B MRX14

Identifier: GO:0044391
Parent terms: is a ribonucleoprotein complex; part of ribosome
Child terms with annotated genes: large ribosomal subunit (142); small ribosomal subunit (100)
